Transcription factor: LCOR (ligand dependent nuclear receptor corepressor)
Species: Homo sapiens
Database: ChEA3 tissue library, endocrine glands
Content: genes co-expressed with the factor in samples of this tissue

Co-expressed genes (300):
RBM12B, TULP4, MDM2, ZNF462, GPATCH2L, LCLAT1, RIC1, SMG1P1, BIRC6, ZNF91, MDM4, AP000769.1, CDK12, TFPI, MYO9A, TRPS1, BDP1, ZNF678, ZNF736, INO80D, TRIM33, BAZ2B, BPTF, UBE3A, LRIG2,
ANKRD20A19P, RP11-1023L17.1, AGO2, TNRC6B, TET2, ZNF254, SFT2D2, RP11-124L9.2, ATOSA, NBPF9, RPAP2, UHRF2P1, ZBTB20, ANKRD36C, ERCC6L2, SMG1P4, MGA, PTEN, VPS13B, USP34, RIF1, B4GALNT2, ZNF280D, RP11-308D16.2, DTWD1,
DDHD1, FRK, INTS6, GAN, REST, OMG, SNX18P3, BRWD1, TET1, ALMS1, PALS2, KIAA1328, DIS3, USP3, PBRM1, TASOR2, RNF169, HERC1, PHIP, PSPC1, NPIPB4, ASB3, ATAD2B, N4BP2, DNAI4,
NF1, RICTOR, VPS13A, ZMYM4, MYCBP2, ATRX, LRRTM2, RP11-526A4.1, ADAM32, CPLANE1, NOTCH2NLA, JMJD1C, RALGAPA1, APOL4, MED13L, RP11-646I6.3, TLK2, ZNF236, DYNAP, KMT2A, AMOTL1, ZNF460, KPNA5, BX004987.1, CEP350,
ZNF611, TAOK1, BRWD3, FSIP2, GDAP2, ZKSCAN2, ARFGEF1, NSD1, STARD9, DDX18P5, AC092881.1, GUSBP1, KIAA0825, ATXN3, HOMER2, CAPS2, SMG1P3, NOPCHAP1, ZNF608, SMG1, ZNF721, ZNF407, PPP6R3, LINC00680, RANBP2,
CENPC, ASTN2, NIPBL, ZBTB44, AC008072.1, MTAP, CEP192, CCDC7, OTUD4P1, PEAK1, AHCTF1, KYNU, PHF3, CUL5, ZNF782, STXBP4, HLA-L, POLK, ZRANB1, OSBPL10, RP11-98J23.2, MDN1, CCDC122, RP11-632K20.7, ACOT11,
N4BP2L2, PCM1, SCAF8, MIPOL1, FER, ODF2L, AP002962.1, ZNF772, ERCC6, ULK4, DYRK2, RP11-668G10.2, ROCK1, CAPN7, AKAP11, CDC14A, NBAS, HOOK3, MYORG, CFAP69, AKAP13, DMXL2, ANKRD20A5P, ZNF480, FBXL13,
WRN, MAB21L3, AKR1B15, SHLD2, ZZZ3, AKT3, FAM241A, NEDD4, SHPRH, CREB1, NCOA2, NBPF12, NCOR1, WDFY3, WAPL, FOXO3, SF3B3, MON2, FAT4, CEP68, KAT6A, FGD6, DCP2, DICER1, KDM3A,
VPS13C, SETX, ZNF518B, PDPR, ZNF507, AL136097.1, RP5-1041C10.3, LONP2, GOLGA4, CTD-2339M3.1, EIF2AK3, UBR3, ANKRD36, TAS2R30, PRICKLE2, AC073052.1, DYNC1H1, KIF1B, DENND4C, ERVW-1, HLA-DPB2, RAB11FIP1P1, SMAD2, RCAN3, SMCHD1,
RP11-9J18.1, ZNF471, ROCK2, AVL9, EPC1, ERBIN, ATXN1, SCN8A, KDM4C, GTF2H2C, C1QTNF7, PGM5P2, ZNF106, NFAT5, BTAF1, CMYA5, STK33, RGPD8, RP11-311B14.1, CCDC144A, ZNF808, RAB11FIP2, ANKRD18A, TBCK, STX17,
RP1-179N16.3, QSER1, POTEC, LRRC37A4P, RP11-474L11.5, PHC3, NBPF19, TIMM23B, CARINH, USP37, UBN2, KMT2C, BICD1, CFLAR, RP11-231N9.1, TOGARAM1, OFD1P17, SMG1P5, ZNF644, ZNF208, NFIB, EIF4B, PDS5A, CDK13, GANC,
ABCA13, ZCCHC7, PPFIA1, DMXL1, ZC3H6, JRK, ARIH1, CNOT6L, CCDC148, MAP3K4, ZNF586, MPDZ, MX2, GCC2, SETD5, TMEM260, ZNF354B, ZSCAN23, NKTR, POLR3DP1, BLOC1S6, DNAH14, RP11-749H20.3, NRIP1, MLLT10
